# ZNF91 (zinc finger protein 91)

Organism: Homo sapiens
Source: ChEA3 tissue library, breast
Content: genes co-expressed with the factor in samples of this tissue

Co-expressed genes (300):
PATJ ZBTB37 ALMS1 HERC1 ZNF254 ZNF107 VPS13B BIRC6 UBN2 RALGAPA1 RP11-1023L17.1 INO80D SYNE2 SMG1P1 LRBA CEP350 ZNF460 MGA BAZ2B TOGARAM1 POTEI ZNF33A ARID2 BMP2KL BLTP1
ASH1L DDX3P1 ATAD2B ZNF43 SMG1P3 CPLANE1 VPS13C PSMD10P1 ADGRV1 ZNF292 ZNF518A ZNF442 PHC3 USP34 AKAP9 BRWD1 SMG1 DMXL1 TRIP11 CHD6 SPICE1 UHRF2P1 XIAP SHPRH N4BP2L2
ZNF708 RP11-124L9.1 CCSER1 AC026348.1 VPS13D ERBB4 RIF1 ZC3H6 ZNF587B THADA XRN1 DGKH ZNF680 SCAF11 PHF3 PTPN4 LRRTM2 AC092881.1 GOLGB1 SPG11 ZNF280D MAP3K2 KANSL1 ZNF736 ZNF451
KIF27 AP000769.1 ZNF33B HAPSTR1 FRYL GPATCH2L DMXL2 TTC3 RP11-124L9.2 GCC2 ZNF236 ZNF652 ZNF124 BDP1 NIPBL ZNF737 ZBED6 SETX USP37 SP3 ZMYM2 ATRX BRAF MDM4 ZNF117
PRR14L HELZ TTC6 ZNF160 CDC42EP3P1 ZKSCAN1 MRTFB SMG1P4 CHD2 KLHL28 PLCG2 KMT2C TAF1 TAS2R13 ZNF407 TULP4 ZNF808 PBX1 MCM9 USF3 GAPVD1 NOTCH2NLA BPTF MBD5 LRRC37A2
LRIG2 BNIP3P40 RP11-1264N5.1 FNIP1 MED13 MON2 ATG2B POTEKP ZNF875 SENP6 ZNF148 CHD9 EHMT1 RANBP2 RANBP17 TRPM7 VCPIP1 SPOPL OCLN ZNF681 ZNF814 ZNF264 HLA-DPB2 RNF213 ATF7IP
ATXN1 CREB1 ANKRD36 WDFY3 ERCC6L2 TAOK1 PLCB1 PHIP MYO9A POTEF ERV3-1 ZNF138 ZNF250 ZNF253 NBPF19 DOCK1 RP11-767L7.2 BMPR2 CEP192 NBPF10 GUSBP3 ARFGEF3 ZNF141 RP11-115P21.1 BMS1P1
STAM2 ZNF525 RGPD8 ZNF562 ABHD2 PPP4R3B CCDC171 REV3L ZNF209P BNIP3P8 RP11-767L7.1 DICER1 LPP SPATA6 IKZF2 NPIPB9 DOP1A NXNL2 RP11-33B1.1 PUS7L RICTOR GDAP2 MPV17L ATP5MKP1 ARHGAP12
SLC35A3 ZFYVE16 SYNJ2BP REL SCAF8 HECTD1 ZNF484 RAB33B GREB1L GOLGA2P5 LA16C-431H6.6 ZNF564 IFT38 RO60 RBM12B TAS2R64P CHD1 SMG1P6 NSD1 AGO3 MAGI3 PDXDC2P RAB11FIP1P1 NRIP1 DENND4C
TOR1AIP2 KAT6B ZNF417 DYRK1A ZNF84 NPIPB4 MGAT4A HEATR5B PARGP1 ZNF761 RP11-274B21.1 ZFP14 ZFX BCL2 UBR5 ARHGAP10 TIGD1 RGPD6 GUSBP1 INTU ZNF14 POU2F1 RP11-255H23.2 REV1 ARID1B
ELF2 BRD10 TET2 ZNF621 SNX13 ATOSA SETD2 CLASP2 CMYA5 JMJD1C ZDHHC21 IFT172 DCAF16 RP11-3K24.3 SYDE2 ZBTB41 DOP1B RREB1 TSGA10 CCNT2 ARHGEF38 SMIM14 NEBL NBEA NOPCHAP1
CIPC INTS6 AFTPH FRK KANSL1L ATF7IP2 ARID4B AKAP13 NHLRC3 DNAH14 DNAH5 ZNF623 ZNF514 ATP7A NPHP3 CASP8AP2 RESF1 RP11-556O9.4 RP11-553D4.2 ZNF252P ZNF587 ZNF714 RP11-619A10.1 CCDC162P KDM5A
